Relations of Homo sapiens CUL4B in curated interaction databases, through Pathway Commons

CUL4B interacts with A1BG (BIND) [PMID 16141075]; ABCF2 (BioGRID) [PMID 30945288]; ABL1 (BioGRID) [PMID 30945288]; ACE2 (BioGRID) [PMID 36057605]; ACTA2 (IntAct/BioGRID) [PMID 21145461]; ACTB (BioGRID) [PMID 28225217]; ACTBL2 (IntAct/BioGRID) [PMID 21145461, 28225217]; ACTG1 (BioGRID) [PMID 35831314]; AGL (IntAct/BioGRID) [PMID 21145461]; AHCY (IntAct/BioGRID) [PMID 21145461]; AHR (DIP/BioGRID/HPRD) [PMID 17392787, 19651607]; AIFM1 (BioGRID) [PMID 35831314]; ALDH9A1 (IntAct/BioGRID) [PMID 21145461]; ALDOA (IntAct/BioGRID) [PMID 21145461]; ALYREF (BioGRID) [PMID 28225217]; AMBRA1 (IntAct/BioGRID) [PMID 16949367, 21145461, 25499913, 30166453, 31155351, 31973889 and 1 more]; ANKRD39 (IntAct/BioGRID) [PMID 21145461, 33961781]; ANKRD9 (BioGRID) [PMID 33961781]; ANXA11 (BioGRID) [PMID 28225217]; ANXA7 (IntAct/BioGRID) [PMID 21145461]; AP1M1 (BioGRID) [PMID 35831314]; AP2A1 (BioGRID) [PMID 30945288]; APAF1 (BioGRID) [PMID 31329620]; APBB1 (IntAct/BioGRID) [PMID 21145461]; APP (BioGRID) [PMID 21832049].
CUL4B interacts with AR (HPRD) [PMID 17392787]; ARHGAP24 (BioGRID) [PMID 36168627]; ARID4B (BioGRID) [PMID 25189618, 34026424]; ARNT (HPRD) [PMID 17392787]; ASB6 (IntAct/BioGRID) [PMID 21145461]; ASB8 (BioGRID) [PMID 33961781]; ATF1 (BioGRID) [PMID 21145461]; ATP1A1 (BioGRID) [PMID 35681168]; B3GNT4 (IntAct/BioGRID) [PMID 21145461]; BAG3 (BioGRID) [PMID 23824909]; BAP1 (BioGRID) [PMID 30945288]; BCAM (BioGRID) [PMID 30945288]; BIRC5 (BioGRID) [PMID 30945288]; BLMH (IntAct/BioGRID) [PMID 21145461]; BMI1 (IntAct) [PMID 34316702]; BRCA1 (IntAct/BioGRID) [PMID 34591612]; BRD4 (BioGRID) [PMID 30945288, 32416067]; BRWD1 (BioGRID) [PMID 31973889]; BRWD3 (IntAct/BioGRID) [PMID 26496610, 31753913, 31973889]; BUB3 (BioGRID) [PMID 31911655]; C1QBP (IntAct/BioGRID) [PMID 21145461]; C9orf78 (BioGRID) [PMID 35241646]; CALM1 (BioGRID) [PMID 21145461]; CALM2 (BioGRID) [PMID 21145461]; CALM3 (BioGRID) [PMID 21145461].
CUL4B interacts with CAND1 (IntAct/DIP/BioGRID/HPRD) [PMID 12504026, 12609982, 21145461, 25435324, 26496610, 28225217 and 3 more]; CAPZB (BioGRID) [PMID 35271311]; CBX1 (BioGRID) [PMID 24292684]; CBX3 (BioGRID) [PMID 24292684]; CBX5 (BioGRID) [PMID 24292684]; CCDC120 (BioGRID) [PMID 30945288]; CCDC80 (IntAct/BioGRID) [PMID 21145461]; CCNE1 (BioGRID) [PMID 16322693]; CCNG1 (IntAct/BioGRID) [PMID 26186194, 28514442, 33961781]; CCS (IntAct/BioGRID) [PMID 26496610]; CD6 (IntAct/BioGRID) [PMID 21145461]; CDC25A (BioGRID) [PMID 27462461]; CDC37 (IntAct) [PMID 22939624, 25036637]; CDC42EP4 (BioGRID) [PMID 28225217]; CDCA8 (IntAct/BioGRID) [PMID 26496610, 30945288]; CDK2 (BioGRID) [PMID 21319273]; CDK4 (IntAct/BioGRID) [PMID 21145461]; CDT1 (BioGRID) [PMID 14578910]; CFAP157 (IntAct/BioGRID) [PMID 21145461]; CFTR (IntAct) [PMID 36012204]; CIRBP (BioGRID) [PMID 28225217]; CLCN1 (BioGRID) [PMID 26021757]; CLCN2 (BioGRID) [PMID 32466489]; CLEC16A (BioGRID) [PMID 36538041]; CLPX (IntAct/BioGRID) [PMID 21145461].
CUL4B interacts with CNDP2 (BioGRID) [PMID 35831314]; COG4 (IntAct/BioGRID) [PMID 21145461]; COMMD1 (BioGRID) [PMID 21778237]; COP1 (IntAct/BioGRID/HPRD) [PMID 17041588, 19295130, 31973889]; COPS2 (IntAct/BioGRID) [PMID 16861906, 21145461, 24981860, 26186194, 26496610, 28514442 and 3 more]; COPS3 (IntAct/BioGRID) [PMID 16036220, 19295130, 21145461, 22863883, 23238014, 24981860 and 5 more]; COPS4 (IntAct/BioGRID) [PMID 19295130, 21145461, 23238014, 24292684, 24981860, 26496610 and 3 more]; COPS5 (IntAct/BioGRID) [PMID 18850735, 19295130, 19615732, 21145461, 23238014, 23357576 and 7 more]; COPS6 (IntAct/BioGRID) [PMID 19295130, 19615732, 21145461, 22863883, 26186194, 26496610 and 3 more]; COPS7A (IntAct/BioGRID) [PMID 19295130, 21145461, 26496610, 31973889, 33961781]; COPS7B (IntAct/BioGRID) [PMID 21145461, 24981860, 28514442, 31973889, 33961781]; COPS8 (IntAct/BioGRID) [PMID 21145461, 24981860, 26496610, 27173435, 28514442, 31973889 and 1 more]; COPS9 (IntAct/BioGRID) [PMID 21145461, 31973889, 33961781]; CPSF2 (BioGRID) [PMID 28225217]; CPSF6 (BioGRID) [PMID 28225217]; CPSF7 (BioGRID) [PMID 28225217]; CRBN (IntAct/BioGRID) [PMID 21145461, 24292625, 27142104, 27294876, 28514442, 31973889 and 1 more]; CRYBA4 (IntAct/BioGRID) [PMID 28514442, 33961781]; CSN2 (BioGRID) [PMID 21145461]; CSNK2A2 (BioGRID) [PMID 35271311]; CSTA (IntAct/BioGRID) [PMID 21145461]; CSTF2 (BioGRID) [PMID 28225217]; CSTF2T (BioGRID) [PMID 28225217]; CTBP1 (BioGRID) [PMID 30945288, 34026424]; CTBP2 (BioGRID) [PMID 30585266, 34026424].
CUL4B interacts with CTNNB1 (DIP) [PMID 19651607]; CTPS1 (IntAct/BioGRID) [PMID 21145461]; CUL1 (DIP) [PMID 19617556]; CUL2 (IntAct/DIP/BioGRID) [PMID 19617556, 21145461]; CUL3 (IntAct/DIP/BioGRID) [PMID 19617556, 21145461, 35563538]; CUL4A (IntAct/DIP/BioGRID/HPRD) [PMID 16964240, 17041588, 18593899, 19617556, 21145461, 21613998 and 7 more]; CUL5 (IntAct/DIP/BioGRID) [PMID 19617556, 21145461]; DAZAP1 (IntAct/BioGRID) [PMID 21145461, 28225217]; DCAF1 (IntAct/DIP/BioGRID) [PMID 16949367, 21145461, 21613998, 22038470, 26496610, 28416635 and 2 more]; DCAF10 (IntAct/BioGRID) [PMID 21145461, 26496610, 31973889]; DCAF11 (IntAct/BioGRID) [PMID 16949367, 21145461, 26496610, 28446751, 28514442, 31155351 and 3 more]; DCAF12 (IntAct/BioGRID) [PMID 21145461, 31973889]; DCAF12L2 (IntAct/BioGRID) [PMID 28514442]; DCAF13 (BioGRID) [PMID 29499938]; DCAF15 (BioGRID) [PMID 31452512, 31973889, 33961781, 34420308]; DCAF16 (IntAct/BioGRID) [PMID 21145461, 31973889, 33961781]; DCAF17 (BioGRID) [PMID 16949367, 31973889]; DCAF4 (IntAct/BioGRID) [PMID 16949367, 21145461, 26496610, 28446751, 28514442, 30945288 and 3 more]; DCAF4L1 (IntAct/BioGRID) [PMID 28514442, 31973889, 33961781]; DCAF4L2 (IntAct/BioGRID) [PMID 26186194, 27158335, 28514442, 33961781]; DCAF5 (IntAct/BioGRID) [PMID 21145461, 31973889, 34026424]; DCAF6 (IntAct/BioGRID) [PMID 16949367, 21145461, 31973889, 33961781, 36688959]; DCAF7 (IntAct/BioGRID) [PMID 21145461, 31155351]; DCAF8 (IntAct/BioGRID) [PMID 16949367, 21145461, 28514442, 31155351, 31973889, 33288900 and 1 more]; DCAF8L2 (BioGRID) [PMID 33961781, 35487060].
CUL4B interacts with DCD (IntAct/BioGRID) [PMID 21145461]; DCUN1D1 (IntAct/DIP/BioGRID) [PMID 18826954, 19617556, 21145461, 23201271, 26906416, 30587576 and 1 more]; DCUN1D2 (IntAct/DIP/BioGRID) [PMID 19617556, 23201271, 26906416, 33961781]; DCUN1D3 (BioGRID) [PMID 23201271, 26906416]; DCUN1D4 (BioGRID) [PMID 23201271]; DCUN1D5 (BioGRID) [PMID 23201271, 26906416]; DDA1 (IntAct/DIP/BioGRID) [PMID 16949367, 19295130, 21145461, 21613998, 26496610, 31973889]; DDB1 (IntAct/DIP/BioGRID) [PMID 16678110, 16861906, 16949367, 16964240, 17041588, 17392787 and 30 more]; DDB2 (IntAct/BioGRID/HPRD) [PMID 16949367, 17041588, 18593899, 21145461, 26186194, 26496610 and 6 more]; DDX1 (IntAct/BioGRID) [PMID 21145461]; DDX17 (BioGRID) [PMID 28225217]; DDX18 (BioGRID) [PMID 30945288]; DDX21 (BioGRID) [PMID 28225217]; DDX3X (IntAct/BioGRID) [PMID 21145461, 34026424]; DDX5 (IntAct/BioGRID) [PMID 21145461, 28225217]; DDX50 (BioGRID) [PMID 28225217]; DDX56 (IntAct/BioGRID) [PMID 21145461]; DET1 (IntAct/BioGRID) [PMID 16949367, 28514442, 31973889, 33961781]; DHX15 (IntAct/BioGRID) [PMID 21145461]; DHX30 (IntAct/BioGRID) [PMID 21145461]; DHX9 (IntAct/BioGRID) [PMID 21145461, 28225217]; DISC1 (IntAct) [PMID 31413325]; DLGAP3 (IntAct/BioGRID) [PMID 21145461]; DNA2 (BioGRID) [PMID 30945288]; DNAJA1 (IntAct/BioGRID) [PMID 21145461].
CUL4B interacts with DNAJC10 (IntAct/BioGRID) [PMID 21145461]; DNMT1 (IntAct/BioGRID) [PMID 24292684, 29691401]; DNMT3A (BioGRID) [PMID 24292684]; DNMT3B (BioGRID) [PMID 24292684]; DOCK8 (BioGRID) [PMID 28225217]; DOCK9 (IntAct/BioGRID) [PMID 21145461]; DPPA3 (BioGRID) [PMID 28225217]; DPY19L4 (IntAct/BioGRID) [PMID 21145461]; DPYSL2 (BioGRID) [PMID 35831314]; DTL (IntAct/BioGRID/HPRD) [PMID 16861906, 16949367, 17041588, 21145461, 21628527, 23555860 and 5 more]; DUSP15 (BioGRID) [PMID 30945288]; DYNC1LI2 (BioGRID) [PMID 28718761]; DYNC2I2 (BioGRID) [PMID 30945288]; DYNLT1 (BioGRID) [PMID 26638075]; EED (IntAct/HPRD) [PMID 17041588, 23238014]; EEF1A1 (BioGRID) [PMID 28225217]; EEF1A2 (IntAct/BioGRID) [PMID 21145461]; EEF2 (IntAct/BioGRID) [PMID 21145461, 34026424]; EGFR (BioGRID) [PMID 24797263]; EIF4B (BioGRID) [PMID 22863883]; EIF4G1 (BioGRID) [PMID 34026424]; EIF5A2 (IntAct/BioGRID) [PMID 21145461]; ELAVL1 (IntAct/BioGRID) [PMID 21145461]; ELL (BioGRID) [PMID 30945288]; ELOC (IntAct) [PMID 21145461].
CUL4B interacts with ENO1 (IntAct/BioGRID) [PMID 21145461]; ENO2 (IntAct/BioGRID) [PMID 21145461]; EP300 (BioGRID) [PMID 33742100]; EPC2 (BioGRID) [PMID 30945288]; EPRS1 (BioGRID) [PMID 35831314]; ERBIN (BioGRID) [PMID 28225217]; ERCC6 (BioGRID) [PMID 22032989]; ERCC8 (IntAct/BioGRID) [PMID 21145461, 22902626, 26496610, 29531219, 31973889, 33961781 and 1 more]; ERH (IntAct/BioGRID) [PMID 24981860]; ESCO2 (BioGRID) [PMID 30779731]; ESR1 (BioGRID/HPRD) [PMID 17392787]; EWSR1 (IntAct/BioGRID) [PMID 21145461, 28225217, 30945288]; EZH2 (IntAct/BioGRID) [PMID 23238014, 24292684, 27634302, 36517590]; FAM184A (IntAct/BioGRID) [PMID 21145461]; FANCM (IntAct) [PMID 23238014]; FAS (BioGRID) [PMID 30945288]; FBF1 (IntAct/BioGRID) [PMID 21145461]; FBL (BioGRID) [PMID 28225217]; FBP1 (BioGRID) [PMID 30945288]; FBXO11 (IntAct) [PMID 21145461]; FBXO32 (BioGRID) [PMID 33462405]; FBXO44 (BioGRID) [PMID 25970626, 33357448]; FBXW11 (BioGRID) [PMID 30945288]; FBXW5 (BioGRID) [PMID 33961781]; FBXW7 (BioGRID) [PMID 33658012].
CUL4B interacts with FBXW8 (IntAct) [PMID 21145461]; FGFR3 (BioGRID) [PMID 30945288]; FHL3 (BioGRID) [PMID 33961781]; FKBP8 (BioGRID) [PMID 27580824]; FLNA (BioGRID) [PMID 34026424]; FN3KRP (IntAct/BioGRID) [PMID 21145461]; FOXG1 (BioGRID) [PMID 28225217]; FOXP1 (BioGRID) [PMID 30945288]; FUBP1 (BioGRID) [PMID 28225217]; FUS (IntAct/BioGRID) [PMID 21145461]; GAB1 (BioGRID) [PMID 30945288]; GANAB (BioGRID) [PMID 34026424]; GAP43 (BioGRID) [PMID 30945288]; GAPDH (IntAct/BioGRID) [PMID 21145461, 28225217, 30945288]; GAR1 (BioGRID) [PMID 28225217]; GCNT3 (IntAct/BioGRID) [PMID 28514442]; GGT1 (BioGRID) [PMID 28225217]; GGTLC3 (BioGRID) [PMID 30945288]; GIGYF2 (BioGRID) [PMID 30945288]; GLMN (IntAct/BioGRID) [PMID 28514442, 31973889, 33961781]; GNL2 (BioGRID) [PMID 30945288]; GNL3 (BioGRID) [PMID 30945288]; GOLIM4 (BioGRID) [PMID 30945288]; GPANK1 (BioGRID) [PMID 30945288]; GPS1 (IntAct/BioGRID) [PMID 16861906, 21145461, 22038470, 26496610, 31973889, 33961781 and 2 more].
CUL4B interacts with GPS2 (BioGRID) [PMID 34026424]; GRK5 (BioGRID) [PMID 22952844]; GRWD1 (IntAct/BioGRID) [PMID 17041588, 23238014, 30945288, 35831314]; GSK3A (BioGRID) [PMID 30945288]; H1-2 (IntAct/BioGRID) [PMID 21145461, 24981860, 28225217]; H2AC11 (BioGRID) [PMID 21145461]; H2AC12 (BioGRID) [PMID 28225217]; H2AC13 (BioGRID) [PMID 21145461]; H2AC14 (BioGRID) [PMID 21145461]; H2AC15 (BioGRID) [PMID 21145461]; H2AC16 (BioGRID) [PMID 21145461]; H2AC17 (BioGRID) [PMID 21145461]; H2AC20 (IntAct/BioGRID) [PMID 24981860]; H2AC4 (BioGRID) [PMID 21145461]; H2AC8 (BioGRID) [PMID 21145461]; H2AZ2 (IntAct/BioGRID) [PMID 21145461]; H2BC18 (BioGRID) [PMID 28225217]; H2BC21 (IntAct/BioGRID) [PMID 21145461]; H3C1 (BioGRID) [PMID 28225217]; H3C10 (BioGRID) [PMID 28225217]; H3C11 (BioGRID) [PMID 28225217]; H3C12 (BioGRID) [PMID 28225217]; H3C13 (BioGRID) [PMID 28225217]; H3C14 (BioGRID) [PMID 28225217]; H3C15 (BioGRID) [PMID 28225217].
CUL4B interacts with H3C2 (BioGRID) [PMID 28225217]; H3C3 (BioGRID) [PMID 28225217]; H3C4 (BioGRID) [PMID 28225217]; H3C6 (BioGRID) [PMID 28225217]; H3C7 (BioGRID) [PMID 28225217]; H3C8 (BioGRID) [PMID 28225217]; H4C1 (BioGRID) [PMID 28225217]; H4C11 (BioGRID) [PMID 28225217]; H4C12 (BioGRID) [PMID 28225217]; H4C13 (BioGRID) [PMID 28225217]; H4C14 (BioGRID) [PMID 28225217]; H4C15 (BioGRID) [PMID 28225217]; H4C16 (BioGRID) [PMID 28225217]; H4C2 (BioGRID) [PMID 28225217]; H4C3 (BioGRID) [PMID 28225217]; H4C4 (BioGRID) [PMID 28225217]; H4C5 (BioGRID) [PMID 28225217]; H4C6 (BioGRID) [PMID 28225217]; H4C8 (BioGRID) [PMID 28225217]; H4C9 (BioGRID) [PMID 28225217]; HAPSTR1 (BioGRID) [PMID 35776542]; HBP1 (BioGRID) [PMID 29911972]; HDAC1 (BioGRID) [PMID 25189618, 34026424]; HDAC2 (BioGRID) [PMID 25189618, 30737378, 34026424]; HDAC3 (BioGRID) [PMID 34026424].
CUL4B interacts with HDAC6 (BioGRID) [PMID 35676659]; HELLS (BioGRID) [PMID 33288900]; HERC5 (BioGRID) [PMID 35671810]; HMGN4 (BioGRID) [PMID 28225217]; HNRNPA0 (BioGRID) [PMID 28225217]; HNRNPA1 (IntAct/BioGRID) [PMID 21145461]; HNRNPA2B1 (IntAct/BioGRID) [PMID 21145461]; HNRNPA3 (IntAct/BioGRID) [PMID 21145461, 28225217]; HNRNPAB (IntAct/BioGRID) [PMID 21145461]; HNRNPC (BioGRID) [PMID 35831314]; HNRNPCL1 (IntAct/BioGRID) [PMID 21145461]; HNRNPD (IntAct/BioGRID) [PMID 21145461, 28225217]; HNRNPDL (IntAct/BioGRID) [PMID 21145461, 28225217]; HNRNPF (IntAct/BioGRID) [PMID 21145461]; HNRNPH1 (IntAct/BioGRID) [PMID 21145461]; HNRNPH2 (BioGRID) [PMID 21145461]; HNRNPH3 (IntAct/BioGRID) [PMID 21145461]; HNRNPK (IntAct/BioGRID) [PMID 21145461]; HNRNPR (IntAct/BioGRID) [PMID 21145461, 28225217]; HNRNPUL1 (IntAct/BioGRID) [PMID 21145461, 28225217]; HP1BP3 (BioGRID) [PMID 28225217]; HSD17B10 (IntAct/BioGRID) [PMID 21145461]; HSD17B4 (BioGRID) [PMID 28225217]; HSP90AA1 (IntAct/BioGRID) [PMID 21145461, 22939624]; HSP90AA2P (IntAct) [PMID 21145461].
CUL4B interacts with HSP90AB1 (IntAct/BioGRID) [PMID 21145461, 22939624]; HSP90B1 (BioGRID) [PMID 27580824, 34026424]; HSPA1A (BioGRID) [PMID 21145461]; HSPA1B (BioGRID) [PMID 21145461]; HSPA1L (IntAct/BioGRID) [PMID 21145461]; HSPA5 (IntAct/BioGRID) [PMID 21145461, 28225217]; HSPA7 (IntAct/BioGRID) [PMID 21145461]; HSPA8 (IntAct/BioGRID) [PMID 21145461, 23238014, 28225217]; HSPA9 (IntAct/BioGRID) [PMID 21145461, 26496610, 28225217]; HSPD1 (BioGRID) [PMID 28225217]; HULC (BioGRID) [PMID 32572027]; HUWE1 (BioGRID) [PMID 22038470, 25883150]; IFT122 (BioGRID) [PMID 28225217]; IGBP1 (BioGRID) [PMID 30945288]; IGF2BP1 (IntAct/BioGRID) [PMID 21145461]; IGHV3OR15-7 (BioGRID) [PMID 21145461]; ILF2 (IntAct/BioGRID) [PMID 21145461]; ILF3 (BioGRID) [PMID 28225217]; IMMP1L (IntAct/BioGRID) [PMID 31617661]; IMMP2L (IntAct/BioGRID) [PMID 31617661]; IMPA2 (BioGRID) [PMID 30945288]; IRS4 (IntAct/BioGRID) [PMID 21145461]; JAK2 (BioGRID) [PMID 30945288]; JARID2 (IntAct) [PMID 23238014]; JUP (IntAct/BioGRID) [PMID 21145461].
CUL4B interacts with KARS1 (BioGRID) [PMID 35831314]; KCTD12 (IntAct) [PMID 21145461]; KDM4D (IntAct/BioGRID) [PMID 21145461]; KHDRBS1 (BioGRID) [PMID 28225217]; KHSRP (IntAct/BioGRID) [PMID 21145461, 28225217]; KIF11 (BioGRID) [PMID 34026424]; KIF15 (IntAct/BioGRID) [PMID 26496610]; KIFC2 (BioGRID) [PMID 30945288]; KLHL12 (IntAct) [PMID 21145461]; KPNA1 (IntAct/BioGRID) [PMID 19801544, 21145461]; KPNA2 (BioGRID) [PMID 19801544]; KPNA4 (BioGRID) [PMID 19801544]; KPNB1 (BioGRID) [PMID 19801544]; KRR1 (BioGRID) [PMID 30945288]; KRT1 (IntAct/BioGRID) [PMID 21145461, 34026424]; KRT10 (IntAct/BioGRID) [PMID 21145461]; KRT13 (IntAct/BioGRID) [PMID 21145461]; KRT14 (IntAct/BioGRID) [PMID 21145461]; KRT16 (IntAct/BioGRID) [PMID 21145461]; KRT2 (IntAct/BioGRID) [PMID 21145461]; KRT24 (IntAct/BioGRID) [PMID 21145461]; KRT5 (IntAct/BioGRID) [PMID 21145461]; KRT71 (IntAct/BioGRID) [PMID 21145461]; KRT75 (IntAct/BioGRID) [PMID 21145461]; KRT76 (IntAct/BioGRID) [PMID 21145461].
CUL4B interacts with KRT85 (IntAct/BioGRID) [PMID 21145461]; KRT9 (IntAct/BioGRID) [PMID 21145461, 30945288]; KYAT3 (IntAct/BioGRID) [PMID 21145461]; LARP1 (IntAct/BioGRID) [PMID 21145461]; LDHB (IntAct/BioGRID) [PMID 21145461]; LGALS3BP (IntAct/BioGRID) [PMID 21145461]; LINC01587 (BioGRID) [PMID 28514442, 33961781]; LMTK3 (BioGRID) [PMID 30945288]; LRP1B (IntAct/BioGRID) [PMID 21145461]; LRPPRC (BioGRID) [PMID 28225217]; LRRC47 (IntAct) [PMID 21145461]; LRRK2 (IntAct) [PMID 31046837]; LYZ (IntAct/BioGRID) [PMID 21145461]; MAP3K1 (BioGRID) [PMID 34251884]; MAP3K7 (IntAct/BioGRID) [PMID 24981860]; MAPKAP1 (BioGRID) [PMID 36471438]; MARS1 (BioGRID) [PMID 35831314]; MATR3 (BioGRID) [PMID 28225217]; MBD3 (BioGRID) [PMID 34026424]; MCCC1 (IntAct/BioGRID) [PMID 21145461]; MCF2L (BioGRID) [PMID 28225217]; MCM2 (BioGRID) [PMID 25963833]; MCM3 (BioGRID) [PMID 34026424]; MDM2 (BioGRID) [PMID 22032989, 28225217, 34153655]; MIB1 (BioGRID) [PMID 31462741].
CUL4B interacts with MICAL1 (BioGRID) [PMID 30945288]; MKNK2 (BioGRID) [PMID 30945288]; MLF2 (BioGRID) [PMID 32703400]; MORF4L1 (BioGRID) [PMID 22038470]; MPPED1 (IntAct/BioGRID) [PMID 21145461]; MRFAP1 (BioGRID) [PMID 22038470]; MRPS11 (IntAct/BioGRID) [PMID 28514442]; MRTFA (BioGRID) [PMID 30945288]; MTA1 (IntAct/BioGRID) [PMID 26028330, 34026424]; MTA2 (BioGRID) [PMID 34026424]; MTA3 (BioGRID) [PMID 34026424]; MTDH (BioGRID) [PMID 28225217]; MTMR12 (BioGRID) [PMID 30945288]; MTSS1 (BioGRID) [PMID 30945288]; MYCBP2 (IntAct/BioGRID) [PMID 21145461]; MYCN (BioGRID) [PMID 35013218]; MYO18A (IntAct/BioGRID) [PMID 21145461]; N4BP1 (BioGRID) [PMID 28225217]; NAP1L1 (IntAct/BioGRID) [PMID 21145461]; NBPF8 (BioGRID) [PMID 28225217]; NCBP1 (BioGRID) [PMID 31448526]; NCBP3 (BioGRID) [PMID 31448526]; NCL (IntAct/BioGRID) [PMID 21145461, 28225217]; NCOR1 (BioGRID) [PMID 34026424]; NDUFA4 (BioGRID) [PMID 28225217].
CUL4B interacts with NEDD8 (IntAct/BioGRID/HPRD) [PMID 16503656, 16620772, 18274552, 21145461, 31973889, 34642328]; NEFM (BioGRID) [PMID 28225217]; NEK4 (IntAct/BioGRID) [PMID 32707033]; NF2 (BioGRID) [PMID 33058421]; NFKB1 (IntAct/BioGRID) [PMID 21145461]; NFKB2 (BioGRID) [PMID 30945288]; NLRP1 (BioGRID) [PMID 30945288]; NLRP3 (BioGRID) [PMID 30945288]; NOC4L (BioGRID) [PMID 30945288]; NOL6 (BioGRID) [PMID 30945288]; NONO (BioGRID) [PMID 28225217]; NOP58 (BioGRID) [PMID 30945288]; NPM1 (BioGRID) [PMID 28225217]; NR2C2 (BioGRID) [PMID 24703702]; NR5A1 (BioGRID) [PMID 28225217]; NSD1 (BioGRID) [PMID 24292684]; NTRK1 (BioGRID) [PMID 25921289]; NUBPL (BioGRID) [PMID 30945288]; NUCKS1 (BioGRID) [PMID 35271311]; NUDT1 (IntAct/BioGRID) [PMID 21145461]; NUDT16L1 (IntAct/BioGRID) [PMID 21145461]; NUDT21 (BioGRID) [PMID 28225217]; NUP153 (BioGRID) [PMID 28225217]; NUP160 (BioGRID) [PMID 24292684]; NUP210 (BioGRID) [PMID 30945288].
CUL4B interacts with NUP214 (BioGRID) [PMID 28225217]; NXF1 (BioGRID) [PMID 26344197]; OGT (BioGRID) [PMID 34026424]; OIP5 (BioGRID) [PMID 24269809]; OSBPL8 (BioGRID) [PMID 28225217]; OXSR1 (BioGRID) [PMID 31614064]; PABPC1 (IntAct/BioGRID) [PMID 21145461]; PABPC4 (IntAct/BioGRID) [PMID 21145461]; PACRG (BioGRID) [PMID 28225217]; PARP12 (BioGRID) [PMID 30945288]; PAX5 (BioGRID) [PMID 30945288]; PCBD1 (IntAct/BioGRID) [PMID 21145461]; PCNA (BioGRID) [PMID 16861890]; PDC (BioGRID) [PMID 28225217]; PEX19 (BioGRID) [PMID 22038470]; PGAM5 (IntAct/BioGRID) [PMID 21145461]; PHB2 (BioGRID) [PMID 28225217]; PHF1 (IntAct/BioGRID) [PMID 23238014, 29846670]; PHF21A (BioGRID) [PMID 34026424]; PHIP (IntAct/BioGRID) [PMID 16949367, 21145461, 26496610, 29089422, 30018425, 31911655 and 2 more]; PHKA2 (BioGRID) [PMID 21145461, 30945288]; PIP4K2A (BioGRID) [PMID 31973889]; PIP4K2B (BioGRID) [PMID 31973889]; PIP4K2C (BioGRID) [PMID 31973889]; PLEKHA4 (BioGRID) [PMID 31091453].
CUL4B interacts with PLOD1 (IntAct/BioGRID) [PMID 21145461]; PLOD2 (BioGRID) [PMID 35831314]; POC1B (IntAct/BioGRID) [PMID 17041588]; POLA2 (BioGRID) [PMID 30945288]; POLD1 (BioGRID) [PMID 30945288]; POM121C (BioGRID) [PMID 28225217]; POMZP3 (BioGRID) [PMID 28225217]; POP7 (BioGRID) [PMID 22863883]; POTEKP (BioGRID) [PMID 28225217]; PPAN (BioGRID) [PMID 28225217]; PPIA (IntAct/BioGRID) [PMID 21145461, 28225217]; PPIL2 (BioGRID) [PMID 33961781]; PPP6R1 (BioGRID) [PMID 30945288]; PRDX1 (IntAct/BioGRID) [PMID 21145461, 28225217]; PRDX3 (IntAct/BioGRID) [PMID 21145461, 21795677, 28225217]; PRKN (BioGRID) [PMID 35256949, 35509820]; PRMT5 (BioGRID) [PMID 24292684, 29846670, 34026424]; PRNP (BioGRID) [PMID 36543142]; PRPH (BioGRID) [PMID 28225217]; PRRC2C (BioGRID) [PMID 35831314]; PSMA1 (BioGRID) [PMID 22863883]; PSMD1 (BioGRID) [PMID 30945288]; PSPC1 (BioGRID) [PMID 28225217]; PTBP1 (BioGRID) [PMID 28225217]; PTEN (BioGRID) [PMID 29499938].
CUL4B interacts with PWP1 (BioGRID) [PMID 31973889]; QPCT (IntAct/BioGRID) [PMID 21145461]; RACK1 (BioGRID) [PMID 28225217]; RAMAC (IntAct/BioGRID) [PMID 21145461]; RARA (BioGRID) [PMID 28225217]; RBBP4 (IntAct/BioGRID) [PMID 23238014, 34026424]; RBBP5 (IntAct/BioGRID) [PMID 17041588]; RBBP7 (BioGRID) [PMID 25795299, 29738775]; RBM14 (BioGRID) [PMID 21145461, 28225217]; RBM15 (BioGRID) [PMID 30945288]; RBM22 (BioGRID) [PMID 28225217]; RBM25 (BioGRID) [PMID 28225217]; RBM3 (IntAct/BioGRID) [PMID 21145461, 28225217]; RBM39 (BioGRID) [PMID 28225217, 28302793]; RBM4 (BioGRID) [PMID 21145461]; RBMX (BioGRID) [PMID 28225217]; RBMXL1 (BioGRID) [PMID 28225217]; RBMXL2 (IntAct/BioGRID) [PMID 21145461, 28225217]; RBMXL3 (BioGRID) [PMID 28225217]; RBP1 (BioGRID) [PMID 25189618]; RBX1 (IntAct/BioGRID/HPRD) [PMID 12481031, 12609982, 17392787, 19250909, 22038470, 23238014 and 15 more]; RCC2 (BioGRID) [PMID 28225217]; RCOR1 (BioGRID) [PMID 34026424]; RECQL4 (BioGRID) [PMID 29229926]; REEP1 (BioGRID) [PMID 30945288].
CUL4B interacts with REST (BioGRID) [PMID 34026424]; RGS14 (BioGRID) [PMID 30945288]; RGS2 (BioGRID) [PMID 28974581]; RICTOR (BioGRID) [PMID 35973513]; RMND5A (BioGRID) [PMID 29911972]; RNF7 (BioGRID) [PMID 19250909, 33961781]; RORC (BioGRID) [PMID 30992047]; RPA1 (BioGRID) [PMID 35831314]; RPL11 (IntAct/BioGRID) [PMID 21145461]; RPL12 (IntAct/BioGRID) [PMID 21145461]; RPL13 (IntAct/BioGRID) [PMID 21145461]; RPL14 (IntAct/BioGRID) [PMID 21145461, 28225217]; RPL15 (IntAct/BioGRID) [PMID 21145461]; RPL18 (IntAct/BioGRID) [PMID 21145461]; RPL18A (BioGRID) [PMID 28225217]; RPL21 (BioGRID) [PMID 21145461, 28225217]; RPL21P16 (BioGRID) [PMID 21145461]; RPL21P19 (BioGRID) [PMID 21145461]; RPL23A (IntAct/BioGRID) [PMID 21145461]; RPL24 (IntAct/BioGRID) [PMID 21145461]; RPL26L1 (IntAct/BioGRID) [PMID 21145461]; RPL27 (IntAct/BioGRID) [PMID 21145461]; RPL27A (IntAct/BioGRID) [PMID 21145461]; RPL29 (BioGRID) [PMID 28225217]; RPL29P30 (BioGRID) [PMID 21145461].
CUL4B interacts with RPL3 (IntAct/BioGRID) [PMID 21145461]; RPL30 (IntAct/BioGRID) [PMID 21145461]; RPL31 (IntAct/BioGRID) [PMID 21145461]; RPL35 (IntAct/BioGRID) [PMID 21145461]; RPL35A (IntAct/BioGRID) [PMID 21145461]; RPL36AP37 (BioGRID) [PMID 21145461]; RPL4 (IntAct/BioGRID) [PMID 21145461]; RPL6 (IntAct/BioGRID) [PMID 21145461]; RPL7 (BioGRID) [PMID 21145461]; RPL7A (IntAct/BioGRID) [PMID 21145461, 33961781]; RPL7AP27 (BioGRID) [PMID 21145461]; RPL7AP9 (BioGRID) [PMID 21145461]; RPL7P32 (BioGRID) [PMID 21145461]; RPL8 (IntAct/BioGRID) [PMID 21145461]; RPL9 (IntAct/BioGRID) [PMID 21145461]; RPL9P7 (IntAct/BioGRID) [PMID 21145461]; RPL9P8 (IntAct/BioGRID) [PMID 21145461]; RPLP0 (IntAct/BioGRID) [PMID 21145461]; RPLP1 (IntAct/BioGRID) [PMID 21145461]; RPLP2 (IntAct/BioGRID) [PMID 21145461]; RPS14 (IntAct/BioGRID) [PMID 21145461]; RPS16 (IntAct/BioGRID) [PMID 21145461]; RPS18 (BioGRID) [PMID 21145461]; RPS2 (IntAct/BioGRID) [PMID 21145461]; RPS20 (IntAct/BioGRID) [PMID 21145461].
CUL4B interacts with RPS24 (IntAct/BioGRID) [PMID 21145461, 28225217]; RPS25 (IntAct/BioGRID) [PMID 21145461]; RPS26 (BioGRID) [PMID 28225217]; RPS26P54 (BioGRID) [PMID 21145461]; RPS27A (BioGRID) [PMID 28225217]; RPS3 (IntAct/BioGRID) [PMID 21145461]; RPS4X (IntAct/BioGRID) [PMID 21145461]; RPS6 (IntAct/BioGRID) [PMID 21145461]; RPS7 (IntAct/BioGRID) [PMID 21145461]; RPS8 (IntAct/BioGRID) [PMID 21145461]; RPTOR (BioGRID) [PMID 23297343, 31825840]; RRM1 (BioGRID) [PMID 35831314]; RTCB (IntAct/BioGRID) [PMID 21145461]; RTRAF (IntAct/BioGRID) [PMID 21145461]; RUNX2 (BioGRID) [PMID 30945288]; RUSC2 (BioGRID) [PMID 30945288]; RWDD4 (IntAct/BioGRID) [PMID 21145461]; S100A7 (IntAct/BioGRID) [PMID 21145461]; SAFB (BioGRID) [PMID 28225217]; SAFB2 (BioGRID) [PMID 28225217]; SALL2 (BioGRID) [PMID 21228219]; SAMHD1 (DIP) [PMID 21613998]; SAP130 (BioGRID) [PMID 25189618, 34026424]; SAP18 (BioGRID) [PMID 34026424]; SAP30 (BioGRID) [PMID 25189618, 34026424].
CUL4B interacts with SART3 (IntAct/BioGRID) [PMID 21145461]; SCFD1 (BioGRID) [PMID 28225217]; SCRN1 (BioGRID) [PMID 30945288]; SEC61B (HPRD) [PMID 17041588, 17392787, 18593899]; SEM1 (IntAct/BioGRID) [PMID 24811749]; SEPTIN2 (BioGRID) [PMID 35831314]; SEPTIN7 (BioGRID) [PMID 35831314]; SEPTIN8 (BioGRID) [PMID 35831314]; SEPTIN9 (BioGRID) [PMID 35831314]; SERINC5 (BioGRID) [PMID 35474067]; SF1 (BioGRID) [PMID 28225217]; SFPQ (BioGRID) [PMID 28225217, 34026424]; SFXN1 (BioGRID) [PMID 28225217]; SHLD2 (BioGRID) [PMID 30154076]; SIAH2 (BioGRID) [PMID 30945288]; SIN3A (BioGRID) [PMID 25189618, 34026424]; SIRT1 (BioGRID) [PMID 34163012]; SIRT7 (BioGRID) [PMID 22586326, 28886238]; SKIC8 (IntAct/BioGRID) [PMID 17041588]; SKP1 (IntAct) [PMID 21145461]; SLAMF1 (BioGRID) [PMID 21145461]; SLC25A3 (BioGRID) [PMID 28225217]; SLC25A5 (IntAct/BioGRID) [PMID 21145461]; SMAD2 (BioGRID) [PMID 30945288]; SMAD7 (BioGRID) [PMID 30945288].
CUL4B interacts with SMARCA4 (BioGRID) [PMID 28225217]; SMARCAD1 (BioGRID) [PMID 28225217]; SMARCC1 (BioGRID) [PMID 28225217]; SMARCC2 (BioGRID) [PMID 28225217]; SMU1 (IntAct/BioGRID) [PMID 17041588]; SMYD2 (BioGRID) [PMID 24292684]; SNAI1 (BioGRID) [PMID 34026424]; SNAI2 (BioGRID) [PMID 34026424]; SNRNP40 (IntAct/BioGRID) [PMID 17041588]; SNRNP70 (IntAct/BioGRID) [PMID 21145461, 28225217]; SNRPA (IntAct/BioGRID) [PMID 21145461]; SNRPB (IntAct/BioGRID) [PMID 21145461, 28225217]; SNRPC (IntAct/BioGRID) [PMID 21145461]; SNRPD1 (BioGRID) [PMID 21145461]; SNRPD2 (IntAct/BioGRID) [PMID 21145461, 28225217]; SNRPD3 (IntAct/BioGRID) [PMID 21145461, 28225217]; SNRPE (IntAct/BioGRID) [PMID 21145461, 28225217]; SNRPG (IntAct/BioGRID) [PMID 21145461]; SNRPN (BioGRID) [PMID 28225217]; SNU13 (BioGRID) [PMID 26344197]; SNW1 (BioGRID) [PMID 28225217]; SOCS3 (BioGRID) [PMID 33961781]; SOX2 (BioGRID) [PMID 30442713]; SOX9 (BioGRID) [PMID 33173725]; SPHKAP (BioGRID) [PMID 30945288].
CUL4B interacts with SPSB4 (BioGRID) [PMID 33961781]; SREK1 (BioGRID) [PMID 28225217]; SRM (BioGRID) [PMID 35831314]; SRRM1 (BioGRID) [PMID 28225217]; SRRM2 (BioGRID) [PMID 28225217]; SRSF1 (IntAct/BioGRID) [PMID 21145461]; SRSF10 (BioGRID) [PMID 28225217]; SRSF11 (BioGRID) [PMID 28225217]; SRSF3 (IntAct/BioGRID) [PMID 21145461, 28225217]; SRSF4 (IntAct/BioGRID) [PMID 21145461]; SRSF7 (IntAct/BioGRID) [PMID 21145461]; SSB (IntAct/BioGRID) [PMID 21145461]; ST7 (BioGRID) [PMID 30945288]; STARD7 (BioGRID) [PMID 30945288]; STAT1 (BioGRID) [PMID 30945288]; STIP1 (BioGRID) [PMID 33239621]; STK11 (IntAct/BioGRID) [PMID 32707033]; STRBP (BioGRID) [PMID 28225217]; STUB1 (BioGRID) [PMID 22863883]; SUDS3 (BioGRID) [PMID 25189618]; SUPT16H (BioGRID) [PMID 35320725]; SUV39H1 (BioGRID) [PMID 24292684, 33357448]; SUZ12 (IntAct/BioGRID) [PMID 23238014, 27634302]; SYNCRIP (IntAct/BioGRID) [PMID 21145461]; SYT2 (BioGRID) [PMID 33961781].
CUL4B interacts with TAF15 (IntAct/BioGRID) [PMID 21145461, 28225217]; TBL1X (BioGRID) [PMID 34026424]; TBL1XR1 (BioGRID) [PMID 34026424]; TBL3 (BioGRID/HPRD) [PMID 17392787]; TCEAL2 (IntAct/BioGRID) [PMID 21145461]; TCF4 (BioGRID) [PMID 30945288]; TCTE1 (IntAct) [PMID 26638075]; TES (BioGRID) [PMID 28378594]; TET1 (BioGRID) [PMID 36056023]; TFG (IntAct/BioGRID) [PMID 21145461]; TIAL1 (IntAct/BioGRID) [PMID 21145461]; TIAM1 (BioGRID) [PMID 30945288]; TIPARP (BioGRID) [PMID 35439318]; TLE1 (IntAct/BioGRID) [PMID 17041588]; TLE2 (IntAct/BioGRID/HPRD) [PMID 17041588]; TLE3 (IntAct/BioGRID) [PMID 17041588, 35831314]; TMCO3 (IntAct/BioGRID) [PMID 28514442, 33961781]; TMEM109 (BioGRID) [PMID 28225217]; TMEM33 (BioGRID) [PMID 28225217]; TMEM43 (IntAct/BioGRID) [PMID 22038470, 26186194, 28514442, 33961781]; TMPO (BioGRID) [PMID 28225217]; TMPRSS7 (BioGRID) [PMID 28225217]; TNFAIP8 (BioGRID) [PMID 30945288]; TOMM20 (BioGRID) [PMID 28225217]; TOR1AIP1 (BioGRID) [PMID 28225217].
CUL4B interacts with TOR1AIP2 (IntAct/BioGRID) [PMID 21145461, 31973889]; TP53 (BioGRID) [PMID 24452595, 31570706]; TRA2A (BioGRID) [PMID 28225217]; TRA2B (BioGRID) [PMID 28225217]; TRIM27 (IntAct/BioGRID) [PMID 21145461]; TRIM67 (BioGRID) [PMID 36215168]; TRMT61A (BioGRID) [PMID 35831314]; TRPC4AP (IntAct/BioGRID) [PMID 21145461, 28514442, 31973889, 33961781]; TTBK1 (BioGRID) [PMID 30945288]; TTC1 (BioGRID) [PMID 22863883]; TTLL7 (IntAct/BioGRID) [PMID 21145461]; TTN (IntAct/BioGRID) [PMID 21145461]; TUBA1B (BioGRID) [PMID 28225217]; TUBA1C (IntAct/BioGRID) [PMID 21145461, 28225217]; TUBA4A (IntAct/BioGRID) [PMID 21145461]; TUBA4B (BioGRID) [PMID 28225217]; TUBB (IntAct/BioGRID) [PMID 21145461, 28225217]; TUBB1 (IntAct/BioGRID) [PMID 21145461, 28225217]; TUBB4B (IntAct/BioGRID) [PMID 21145461]; TUBG1 (BioGRID) [PMID 25542213]; TUFM (IntAct/BioGRID) [PMID 21145461]; TUT4 (IntAct/BioGRID) [PMID 21145461]; TWIST1 (BioGRID) [PMID 34026424]; TWIST2 (BioGRID) [PMID 34026424]; TXN (IntAct/BioGRID) [PMID 21145461, 35831314].
CUL4B interacts with TXNIP (BioGRID) [PMID 29378950]; U2AF2 (BioGRID) [PMID 28225217]; UBB (BioGRID) [PMID 28225217]; UBBP4 (BioGRID) [PMID 28225217]; UBC (BioGRID) [PMID 21145461, 23314748, 34642328]; UBE2A (BioGRID) [PMID 28225217]; UBE2D3 (BioGRID) [PMID 21795677]; UBE2M (BioGRID) [PMID 28581483]; UBE3C (BioGRID) [PMID 30945288]; UBXN7 (IntAct/DIP/BioGRID) [PMID 18775313, 22466964, 31973889]; UHRF2 (BioGRID) [PMID 27114453]; USP10 (BioGRID) [PMID 30945288]; USP11 (IntAct/BioGRID) [PMID 21145461]; USP15 (IntAct/BioGRID) [PMID 21145461, 34026424]; USP19 (BioGRID) [PMID 30945288]; USP25 (BioGRID) [PMID 30945288]; USP4 (IntAct/BioGRID) [PMID 21145461]; USP48 (BioGRID) [PMID 36607699]; USP7 (IntAct/BioGRID) [PMID 21145461, 34026424]; UVSSA (BioGRID) [PMID 32355176]; VASP (BioGRID) [PMID 22863883]; VCP (BioGRID) [PMID 29540532]; VIM (BioGRID) [PMID 28225217]; VKORC1 (BioGRID) [PMID 28225217]; VPS16 (BioGRID) [PMID 30945288].
CUL4B interacts with WARS1 (BioGRID) [PMID 35831314]; WAS (BioGRID) [PMID 30945288]; WDHD1 (BioGRID) [PMID 34923765]; WDR11 (IntAct) [PMID 21145461]; WDR12 (IntAct) [PMID 21145461]; WDR26 (IntAct/BioGRID) [PMID 17041588, 35831314]; WDR48 (IntAct/BioGRID) [PMID 19615732]; WDR5 (IntAct/BioGRID) [PMID 17041588, 31155351]; WDR54 (BioGRID) [PMID 30945288]; WDR5B (IntAct/BioGRID) [PMID 17041588]; WDR62 (BioGRID) [PMID 25385192]; WDR76 (IntAct/BioGRID) [PMID 17041588]; WDR77 (BioGRID) [PMID 29846670, 34026424]; WDR82 (IntAct/BioGRID) [PMID 17041588]; WDTC1 (IntAct/BioGRID) [PMID 27113764, 28514442, 31973889, 33961781]; WIPI2 (BioGRID) [PMID 30898011]; XRCC6 (BioGRID) [PMID 30585729]; XRN2 (IntAct/BioGRID) [PMID 21145461]; YBX1 (IntAct/BioGRID) [PMID 21145461, 28225217]; YBX3 (IntAct/BioGRID) [PMID 21145461, 28225217]; ZBTB47 (BioGRID) [PMID 30945288]; ZEB1 (BioGRID) [PMID 34026424]; ZEB2 (BioGRID) [PMID 34026424]; ZFP36 (BioGRID) [PMID 30945288]; ZFP64 (BioGRID) [PMID 30945288].
CUL4B interacts with ZMAT4 (IntAct/BioGRID) [PMID 25910212]; ZNF207 (BioGRID) [PMID 28225217]; ZNF582 (BioGRID) [PMID 28225217]; ZRANB1 (BioGRID) [PMID 35944360]; ZYX (BioGRID) [PMID 28225217].
CUL4B is in a complex with AHR (CORUM) [PMID 17392787]; AMBRA1 (IntAct) [PMID 14681455, 25499913, 33854239]; ARNT (CORUM) [PMID 17392787]; CAND1 (CORUM) [PMID 12609982]; COPS2 (CORUM) [PMID 16861906]; CRBN (IntAct) [PMID 14681455, 25108355, 34553266]; CUL4A (CORUM) [PMID 16678110]; DCAF1 (IntAct) [PMID 14681455, 34595758]; DCAF10 (IntAct) [PMID 14681455, 16949367, 33898171]; DCAF11 (IntAct) [PMID 14681455, 16949367, 31586112, 34758320]; DCAF12 (IntAct) [PMID 14681455, 16949367, 31267705, 32627813, 33869224, 34065512]; DCAF13 (IntAct) [PMID 14681455, 16949367, 30111536]; DCAF15 (IntAct) [PMID 14681455, 30564455, 31693891, 31693911]; DCAF16 (IntAct) [PMID 14681455, 16949367, 33636084, 34720086]; DCAF17 (IntAct) [PMID 14681455, 16949367, 29907856]; DCAF4 (IntAct) [PMID 14681455, 19966799, 30945288]; DCAF5 (IntAct) [PMID 14681455, 29691401, 30442713]; DCAF6 (IntAct) [PMID 14681455, 15784617, 28212551]; DCAF7 (IntAct) [PMID 14681455, 16949367]; DCAF8 (IntAct) [PMID 14681455, 16949367, 19966799, 33288900, 34429321]; DDA1 (IntAct) [PMID 14681455, 30564455, 31693891, 31693911]; DDB1 (IntAct/CORUM) [PMID 14681455, 15784617, 16678110, 16861906, 16949367, 17041588 and 33 more]; DDB2 (IntAct/CORUM) [PMID 14681455, 16678110, 22118460]; DTL (IntAct/CORUM) [PMID 14681455, 16861906, 19332548, 34068957]; ERCC8 (IntAct) [PMID 14681455, 22118460].
CUL4B is in a complex with GPS1 (CORUM) [PMID 16861906]; GRWD1 (CORUM) [PMID 17041588]; PHIP (IntAct) [PMID 14681455, 16949367, 30018425, 33503431]; RBX1 (IntAct/CORUM) [PMID 12609982, 14681455, 15784617, 16678110, 16861906, 16949367 and 33 more]; TBL3 (CORUM) [PMID 17392787]; TLE2 (CORUM) [PMID 17041588]; TLE3 (CORUM) [PMID 17041588]; WDR26 (CORUM) [PMID 17041588]; WDTC1 (IntAct) [PMID 14681455, 16949367, 27113764].